Set: MP_SKIN_LESIONS
Species: Mus musculus
Database: MSigDB 2026.2.Mm, Mammalian Phenotype Ontology
Description: focal pathological and/or inflammatory changes characterized by alteration in the size, shape and organization of the cellular components of the skin
Exact source: MP:0001212

Members (88):
- Abca12 (ATP-binding cassette, sub-family A member 12)
- Aebp1 (AE binding protein 1)
- Ahr (aryl-hydrocarbon receptor)
- Apoe (apolipoprotein E)
- Awat2 (acyl-CoA wax alcohol acyltransferase 2)
- B4galt1 (UDP-Gal:betaGlcNAc beta 1,4- galactosyltransferase, polypeptide 1)
- Bhlhe22 (basic helix-loop-helix family, member e22)
- Card14 (caspase recruitment domain family, member 14)
- Cebpb (CCAAT/enhancer binding protein beta)
- Chuk (conserved helix-loop-helix ubiquitous kinase)
- Cidea (cell death-inducing DNA fragmentation factor, alpha subunit-like effector A)
- Clic4 (chloride intracellular channel 4)
- Col17a1 (collagen, type XVII, alpha 1)
- Col3a1 (collagen, type III, alpha 1)
- Col5a2 (collagen, type V, alpha 2)
- Ctse (cathepsin E)
- Ctsl (cathepsin L)
- Dgat1 (diacylglycerol O-acyltransferase 1)
- Dlgap3 (DLG associated protein 3)
- Dsc1 (desmocollin 1)
- Dsg3 (desmoglein 3)
- E2f4 (E2F transcription factor 4)
- Ebp (EBP cholestenol delta-isomerase)
- Errfi1 (ERBB receptor feedback inhibitor 1)
- Fads2 (fatty acid desaturase 2)
- Fam210b
- Fas (Fas cell surface death receptor)
- Fes (Fes proto-oncogene, tyrosine kinase)
- Flg (filaggrin)
- Fn1 (fibronectin 1)
- Foxp3 (forkhead box P3)
- Gnas (GNAS complex locus)
- Grhl3 (grainyhead like transcription factor 3)
- Grn (granulin)
- Gsdma3 (gasdermin A3)
- Hoxb8 (homeobox B8)
- Hr (Hr, lysine demethylase and nuclear receptor corepressor)
- Ifne (interferon epsilon)
- Ikbkg (inhibitor of kappaB kinase gamma)
- Il1rn (interleukin 1 receptor antagonist)
- Irf2 (interferon regulatory factor 2)
- Itgb2 (integrin beta 2)
- Jak1 (Janus kinase 1)
- Krt16 (keratin 16)
- Lamc2 (laminin, gamma 2)
- Lum (lumican)
- Ly6a (lymphocyte antigen 6 family member A)
- Mecp2 (methyl CpG binding protein 2)
- Mpzl3 (myelin protein zero-like 3)
- Mta2 (metastasis-associated gene family, member 2)
- Naglu (alpha-N-acetylglucosaminidase (Sanfilippo disease IIIB))
- Ncf1 (neutrophil cytosolic factor 1)
- Neil1 (nei endonuclease VIII-like 1 (E. coli))
- Nfkbia (nuclear factor of kappa light polypeptide gene enhancer in B cells inhibitor, alpha)
- Nfkbiz (nuclear factor of kappa light polypeptide gene enhancer in B cells inhibitor, zeta)
- Ntrk1 (neurotrophic tyrosine kinase, receptor, type 1)
- Pik3cg (phosphatidylinositol-4,5-bisphosphate 3-kinase catalytic subunit gamma)
- Pkp1 (plakophilin 1)
- Plcb3 (phospholipase C, beta 3)
- Plec (plectin)
- Porcn (porcupine O-acyltransferase)
- Ppm1d (protein phosphatase 1D magnesium-dependent, delta isoform)
- Ppp2r5a (protein phosphatase 2, regulatory subunit B', alpha)
- Prdm8 (PR domain containing 8)
- Pstpip2 (proline-serine-threonine phosphatase-interacting protein 2)
- Ptch2 (patched 2)
- Ptpn6 (protein tyrosine phosphatase, non-receptor type 6)
- Rbl1 (RB transcriptional corepressor like 1)
- Rbm38 (RNA binding motif protein 38)
- Recql4 (RecQ protein-like 4)
- Scd1 (stearoyl-Coenzyme A desaturase 1)
- Scn11a (sodium channel, voltage-gated, type XI, alpha)
- Shank3 (SH3 and multiple ankyrin repeat domains 3)
- Sharpin (SHANK-associated RH domain interacting protein)
- Slc11a2 (solute carrier family 11 (proton-coupled divalent metal ion transporters), member 2)
- Slc30a4 (solute carrier family 30 (zinc transporter), member 4)
- Slitrk5 (SLIT and NTRK-like family, member 5)
- Spink5 (serine peptidase inhibitor, Kazal type 5)
- Stat6 (signal transducer and activator of transcription 6)
- Sting1 (stimulator of interferon response cGAMP interactor 1)
- Tnf (tumor necrosis factor)
- Tom1l2 (target of myb1-like 2 (chicken))
- Trex1 (three prime repair exonuclease 1)
- Trp53 (transformation related protein 53)
- Trp63 (transformation related protein 63)
- Ttc7 (tetratricopeptide repeat domain 7)
- Tuft1 (tuftelin 1)
- Twist2 (twist basic helix-loop-helix transcription factor 2)
